Gene list: MP_ABNORMAL_GASTRIC_CHIEF_CELL_MORPHOLOGY
Species: Mus musculus
Database: MSigDB 2026.2.Mm, Mammalian Phenotype Ontology
Description: any structural anomaly of the pepsinogen producing epithelial cells that are clustered at the base of the gastric gland
Exact source: MP:0004140

Members (19):
Cldn18, Atp4b, Bhlha15, Ocln, Atp4a, Kcnq1, Hrh2, Fgf10, Slc26a9, Slc4a2, Snx10, Ccpg1, Smad1, Kcne2, Gast, Runx3, Foxl1, Slc9a4, Agr2
